Relations of Homo sapiens MIR106A in curated interaction databases, through Pathway Commons

MIR106A interacts with ADARB1 (BioGRID) [PMID 28431233]; AIMP2 (BioGRID) [PMID 28431233]; APOBEC3B (BioGRID) [PMID 28431233]; AQR (BioGRID) [PMID 28431233]; ATF1 (BioGRID) [PMID 28431233]; C1QBP (BioGRID) [PMID 28431233]; DARS1 (BioGRID) [PMID 28431233]; DDX1 (BioGRID) [PMID 28431233]; DDX21 (BioGRID) [PMID 28431233]; DDX3X (BioGRID) [PMID 28431233]; DDX3Y (BioGRID) [PMID 28431233]; DHX36 (BioGRID) [PMID 28431233]; EDC4 (BioGRID) [PMID 28431233]; EIF2AK2 (BioGRID) [PMID 28431233]; EPRS1 (BioGRID) [PMID 28431233]; ERAL1 (BioGRID) [PMID 28431233]; ESRP1 (BioGRID) [PMID 28431233]; FAM98A (BioGRID) [PMID 28431233]; FAM98B (BioGRID) [PMID 28431233]; FUS (BioGRID) [PMID 28431233]; G3BP2 (BioGRID) [PMID 28431233]; HNRNPA0 (BioGRID) [PMID 28431233]; HNRNPA1 (BioGRID) [PMID 28431233]; HNRNPA2B1 (BioGRID) [PMID 28431233]; HNRNPA3 (BioGRID) [PMID 28431233].
MIR106A interacts with HNRNPF (BioGRID) [PMID 28431233]; HNRNPH1 (BioGRID) [PMID 28431233]; HNRNPH2 (BioGRID) [PMID 28431233]; HNRNPH3 (BioGRID) [PMID 28431233]; HNRNPK (BioGRID) [PMID 28431233]; HNRNPL (BioGRID) [PMID 28431233]; HNRNPM (BioGRID) [PMID 28431233]; HNRNPR (BioGRID) [PMID 28431233]; IARS1 (BioGRID) [PMID 28431233]; IGF2BP1 (BioGRID) [PMID 28431233]; IGF2BP2 (BioGRID) [PMID 28431233]; IGF2BP3 (BioGRID) [PMID 28431233]; KARS1 (BioGRID) [PMID 28431233]; KNOP1 (BioGRID) [PMID 28431233]; LARP7 (BioGRID) [PMID 28431233]; LARS1 (BioGRID) [PMID 28431233]; LIN28A (BioGRID) [PMID 28431233]; LIN28B (BioGRID) [PMID 28431233]; LRPPRC (BioGRID) [PMID 28431233]; MARS1 (BioGRID) [PMID 28431233]; MATR3 (BioGRID) [PMID 28431233]; MSI2 (BioGRID) [PMID 28431233]; NONO (BioGRID) [PMID 28431233]; NUDT21 (BioGRID) [PMID 28431233]; PDCD11 (BioGRID) [PMID 28431233].
MIR106A interacts with PGAM5 (BioGRID) [PMID 28431233]; PRMT1 (BioGRID) [PMID 28431233]; PTBP1 (BioGRID) [PMID 28431233]; PTBP3 (BioGRID) [PMID 28431233]; PUF60 (BioGRID) [PMID 28431233]; PUM1 (BioGRID) [PMID 28431233]; QARS1 (BioGRID) [PMID 28431233]; RARS1 (BioGRID) [PMID 28431233]; RBFOX2 (BioGRID) [PMID 28431233]; RBM14 (BioGRID) [PMID 28431233]; RBM14-RBM4 (BioGRID) [PMID 28431233]; RBM4 (BioGRID) [PMID 28431233]; RTCB (BioGRID) [PMID 28431233]; SF3A1 (BioGRID) [PMID 28431233]; SF3B1 (BioGRID) [PMID 28431233]; SF3B2 (BioGRID) [PMID 28431233]; SF3B3 (BioGRID) [PMID 28431233]; SF3B4 (BioGRID) [PMID 28431233]; SFPQ (BioGRID) [PMID 28431233]; SPOUT1 (BioGRID) [PMID 28431233]; STRBP (BioGRID) [PMID 28431233]; SUGP2 (BioGRID) [PMID 28431233]; SYNCRIP (BioGRID) [PMID 28431233]; TAF15 (BioGRID) [PMID 28431233]; TIAL1 (BioGRID) [PMID 28431233].
MIR106A interacts with TRA2B (BioGRID) [PMID 28431233]; TRMT1L (BioGRID) [PMID 28431233]; U2SURP (BioGRID) [PMID 28431233]; UPF1 (BioGRID) [PMID 28431233]; UTP20 (BioGRID) [PMID 28431233]; YBX1 (BioGRID) [PMID 28431233]; YBX3 (BioGRID) [PMID 28431233]; ZFR (BioGRID) [PMID 28431233]; ZNF346 (BioGRID) [PMID 28431233].